TLR4 -> IRF Signaling
Homo sapiens, Enrichr library Elsevier Pathway Collection

Set type: genes taking part in a curated pathway
Resource: http://www.transgene.ru/disease-pathways/

Genes (13):
CD14 IKBKE IRAK1 IRAK4 IRF3 IRF7 LY96 MYD88 TBK1 TICAM1 TICAM2 TIRAP TLR4
